# negative regulation of anti-Mullerian hormone signaling pathway

Organism: Homo sapiens
Source: Gene Ontology annotations
Aspect: biological process
Evidence codes: TAS traceable author statement

Any process that stops, prevents or reduces the frequency, rate or extent of anti-Mullerian hormone signaling pathway.

Genes annotated directly (1):
- DKK3 (dickkopf Wnt signaling pathway inhibitor 3): involved in, TAS PMID:24449494

Identifier: GO:1902613
Synonyms: down regulation of anti-Mullerian hormone signaling pathway; down-regulation of anti-Mullerian hormone signaling pathway; downregulation of anti-Mullerian hormone signaling pathway
Parent terms: is a negative regulation of transmembrane receptor protein serine/threonine kinase signaling pathway; is a regulation of anti-Mullerian hormone signaling pathway
Regulates: negatively regulates anti-Mullerian hormone receptor signaling pathway
